Organism: Homo sapiens
Source: Probes & Drugs

Targets (13):
- GSK3B (glycogen synthase kinase 3 beta): biochemical pActivity 5.5
- MAPK15 (mitogen-activated protein kinase 15): inhibitor
- STK16 (serine/threonine kinase 16): inhibitor; biochemical pActivity 5.93
- ADCK1 (aarF domain containing kinase 1): inhibitor; biochemical pActivity 5.75
- PIP4K2C (phosphatidylinositol-5-phosphate 4-kinase type 2 gamma): inhibitor; biochemical pActivity 5.75
- MAPK14 (mitogen-activated protein kinase 14): inhibitor; biochemical pActivity 5.98
- CLK2 (CDC like kinase 2): inhibitor; biochemical pActivity 6.88
- TESK2 (testis associated actin remodelling kinase 2): inhibitor; biochemical pActivity 5.66
- TGFBR2 (transforming growth factor beta receptor 2): inhibitor; biochemical pActivity 5.69
- CLK4 (CDC like kinase 4): inhibitor; biochemical pActivity 6.09
- NEK6 (NIMA related kinase 6): inhibitor
- NQO2 (N-ribosyldihydronicotinamide:quinone dehydrogenase 2): inhibitor; biochemical pActivity 5.83
- CLK1 (CDC like kinase 1): inhibitor; biochemical pActivity 6.17

Compound: GW807982X
